histone H3K9 methyltransferase activity (GO:0046974)
Mus musculus, miEAA, GO Annotations indirect mature

microRNAs (31):
mmu-miR-10a-5p, mmu-miR-10b-5p, mmu-miR-125b-5p, mmu-miR-129-5p, mmu-miR-133a-3p, mmu-miR-136-5p, mmu-miR-150-5p, mmu-miR-15a-5p, mmu-miR-204-5p, mmu-miR-211-5p, mmu-miR-22-3p, mmu-miR-27a-5p, mmu-miR-30e-5p, mmu-miR-324-3p, mmu-miR-342-3p, mmu-miR-377-3p, mmu-miR-451a, mmu-miR-466d-5p, mmu-miR-466f, mmu-miR-466f-3p, mmu-miR-466i-5p, mmu-miR-466k, mmu-miR-466l-3p, mmu-miR-466l-5p, mmu-miR-5116,
mmu-miR-582-5p, mmu-miR-669f-3p, mmu-miR-669m-3p, mmu-miR-692, mmu-miR-7b-5p, mmu-miR-96-5p
